Pancreatic Agenesis 3
Homo sapiens, Rat Genome Database disease ontology annotations

An autosomal recessive disorder characterized by neonatal diabetes and exocrine pancreatic insufficiency caused by homozygous or compound heterozygous mutation in the ZNF808 gene on chromosome 19q13.

Identifier: DOID:9009211
Synonyms: PAGEN3
Parent terms: is a pancreatic agenesis
Evidence codes: IAGP association of genotype and phenotype

Genes annotated directly (1):
- ZNF808 (zinc finger protein 808): IAGP from ClinVar; IAGP from OMIM; IAGP from ClinVar PMID:25741868
